Disease: congenital disorder of glycosylation type IIo
Species: Homo sapiens
Database: Alliance of Genome Resources disease annotations
Description: A congenital disorder of glycosylation type II that has material basis in an autosomal recessive mutation of the CCDC115 gene on chromosome 2q21.1.
Identifier: DOID:0070267
Synonyms: carbohydrate deficient glycoprotein syndrome type IIo; CCDC115-CDG; CCDC115-RELATED CONDITION; CDG2O; CDG IIo; CDGIIo
Parent terms: is a congenital disorder of glycosylation type II; is a autosomal recessive disease
Evidence codes: IAGP association of genotype and phenotype; IEA electronic annotation

Associated genes (1):
- VMA22 (vacuolar ATPase assembly factor VMA22): implicated via orthology, IEA based on VMA22 (Sce) | implicated, IAGP
